G protein-coupled receptor signaling pathway coupled to cGMP nucleotide second messenger
Homo sapiens, Gene Ontology annotations

The series of molecular signals generated as a consequence of a G protein-coupled receptor binding to its physiological ligand, followed by activation of guanylyl cyclase (GC) activity and a subsequent increase in the concentration of cyclic GMP (cGMP).

Identifier: GO:0007199
Synonyms: G protein signaling, coupled to cGMP nucleotide second messenger; G protein signalling, coupled to cGMP nucleotide second messenger; G-protein coupled receptor signaling pathway coupled to cGMP nucleotide second messenger; G-protein signaling, coupled to cGMP nucleotide second messenger; G-protein signalling, coupled to cGMP nucleotide second messenger; GPCR signaling pathway via activation of guanylate cyclase activity
Parent terms: is a G protein-coupled receptor signaling pathway, coupled to cyclic nucleotide second messenger
Aspect: biological process
Evidence codes: IEA electronic annotation; ISS sequence or structural similarity; TAS traceable author statement

Genes annotated directly (2):
- AGT (angiotensinogen): involved in, TAS PMID:17159080
- AGTR2 (angiotensin II receptor type 2): involved in, IEA; ISS PMID:17000928
